Gene set: GOBP_ANTIMICROBIAL_HUMORAL_RESPONSE
Species: Mus musculus
Database: MSigDB 2026.2.Mm, GO biological process
Description: antimicrobial humoral response
Exact source: GO:0019730

Members (173):
Acod1, Adm, Ang, Ang2, Ang4, Ang5, Ang6, App, B2m, Bcl3, Bpi, Bpifa1, Bpifa5, Camp, Ccl1, Ccl11, Ccl12, Ccl17, Ccl19, Ccl2, Ccl20, Ccl21a, Ccl21b, Ccl22, Ccl24,
Ccl25, Ccl26, Ccl27a, Ccl28, Ccl3, Ccl4, Ccl5, Ccl6, Ccl7, Ccl8, Ccl9, Colec11, Cst9, Ctsg, Cx3cl1, Cxcl10, Cxcl12, Cxcl13, Cxcl14, Cxcl15, Cxcl5, Cxcl9, Dao, Defa17, Defa2,
Defa20, Defa21, Defa22, Defa23, Defa24, Defa25, Defa26, Defa27, Defa28, Defa29, Defa3, Defa30, Defa31, Defa34, Defa35, Defa40, Defa41, Defa5, Defb1, Defb21, Defb22, Dmbt1, Elane, Evpl, F2,
F2rl1, Fam3a, Fam3d, Fau, Fga, Fgb, Galp, Gapdh, Gapdhrt, Gapdhrt2, Gata6, Gm5849, H2bc12, H2bc14, H2bc18, H2bc21, H2bc22, H2bc26, H2bc27, H2bc3, H2bc9, Hamp, Hamp2, Hmgn2, Hrg,
Igha, Ighe, Ighg1, Ighg2b, Ighg2c, Ighg3, Ighm, Il17a, Il17f, Il36rn, Inhca, Ivl, Jchain, Klk5, Klk7, Kng1, Kng2, Krt6a, Leap2, Lgals3, Lgals4, Lpo, Ltf, Mmp7, Nod2,
Nppb, Npy, Nts, Pf4, Pgc, Pglyrp1, Pglyrp3, Pglyrp4, Pla2g1b, Pla2g6, Pomc, Ppbp, Ppl, Ppp2r3c, Rarres2, Reg1, Reg2, Reg3a, Reg3b, Reg3g, Rnase4, Rnase6, Romo1, Rpl30, Rpl39,
Rps19, S100a9, Slpi, Spag11a, Spon2, Sprr2a1, Tac1, Trf, Tslp, Vip, Wap, Wfdc11, Wfdc12, Wfdc13, Wfdc15a, Wfdc15b, Wfdc16, Wfdc18, Wfdc2, Wfdc21, Wfdc3, Wfdc9, Xcl1
